Organism: Homo sapiens
Source: Probes & Drugs

Targets (37):
- ABCB1 (ATP binding cassette subfamily B member 1): cellular pActivity 5.9
- ABCB11 (ATP binding cassette subfamily B member 11): biochemical pActivity 6.0
- ABCG2 (ATP binding cassette subfamily G member 2 (JR blood group)): cellular pActivity 5.72
- ADORA3 (adenosine A3 receptor): biochemical pActivity 4.62
- ADRA1A (adrenoceptor alpha 1A): biochemical pActivity 6.8
- ADRB3 (adrenoceptor beta 3): biochemical pActivity 4.62
- AR (androgen receptor): biochemical pActivity 4.92
- ATP2A1 (ATPase sarcoplasmic/endoplasmic reticulum Ca2+ transporting 1): biochemical pActivity 4.11
- CHRM1 (cholinergic receptor muscarinic 1): cellular pActivity 4.66
- CYP2C19 (cytochrome P450 family 2 subfamily C member 19): cellular pActivity 5.4
- CYP2C9 (cytochrome P450 family 2 subfamily C member 9): cellular pActivity 5.7
- CYP3A4 (cytochrome P450 family 3 subfamily A member 4): cellular pActivity 5.7
- DRD2 (dopamine receptor D2): biochemical pActivity 6.01
- DRD3 (dopamine receptor D3): biochemical pActivity 6.06
- EIF4E (eukaryotic translation initiation factor 4E): biochemical pActivity 9.3
- FFP: biochemical pActivity 4.1
- FKBP1A (FKBP prolyl isomerase 1A): inhibitor; biochemical pActivity 9.7; cellular pActivity 7.57; drug target
- FKBP1B (FKBP prolyl isomerase 1B): biochemical pActivity 9.46
- FKBP4 (FKBP prolyl isomerase 4): biochemical pActivity 8.15
- FKBP5 (FKBP prolyl isomerase 5): biochemical pActivity 8.43
- FTL (ferritin light chain): biochemical pActivity 4.8
- HRH1 (histamine receptor H1): biochemical pActivity 6.07
- HTR2A (5-hydroxytryptamine receptor 2A): biochemical pActivity 6.6
- MAOA (monoamine oxidase A): biochemical pActivity 5.25
- MAPT (microtubule associated protein tau): biochemical pActivity 4.47
- MLST8 (MTOR associated protein MLST8): biochemical pActivity 10.3; cellular pActivity 8.28
- MTOR (mechanistic target of rapamycin kinase): inhibitor; biochemical pActivity 9.7; cellular pActivity 7.97
- NR1I2 (nuclear receptor subfamily 1 group I member 2): biochemical pActivity 6.05; cellular pActivity 5.0
- PDCD4 (programmed cell death 4): cellular pActivity 7.3
- PKM (pyruvate kinase M1/2): biochemical pActivity 7.3
- PTGS1 (prostaglandin-endoperoxide synthase 1): biochemical pActivity 4.61
- RORC (RAR related orphan receptor C): biochemical pActivity 4.5
- RPTOR (regulatory associated protein of MTOR complex 1): biochemical pActivity 10.3; cellular pActivity 8.28
- SLC18A2 (solute carrier family 18 member A2): biochemical pActivity 4.64
- SLC29A1 (solute carrier family 29 member 1 (Augustine blood group)): biochemical pActivity 5.17
- SLCO1B1 (solute carrier organic anion transporter family member 1B1): cellular pActivity 5.96
- TGR: biochemical pActivity 4.85

Compound: Rapamune
